Relations of Homo sapiens PI15 in MSigDB transcription factor motif sets, through Pathway Commons

PI15 has its expression controlled by CEBPD; FOXM1; GATA1; GATA3; GATA4; GFI1; JUN; MAZ; MECOM; MEF2A; NF1; RUNX1; RUNX2; TAL1; TCF3; TCF4.